# SALL4 (spalt like transcription factor 4)

Organism: Homo sapiens
Source: ChEA3 tissue library, urinary
Content: genes co-expressed with the factor in samples of this tissue

Co-expressed genes (300):
SELENOV COPG2 ZMAT4 MTA3 DPPA4 LRRN1 CFAP251 TERF1 PHC1 NKAIN1 SLC7A3 CNMD TRIM71 L1TD1 INPP5F ZFP42 PSIP1 RCOR2 VRTN CRABP1 ZSCAN10 HAPLN4 LIN28A RPL39L C1orf94
NASP CRIPTO GLT1D1 NLGN4X LRAT HES3 RP11-640N20.6 SINHCAF BNIP3P9 POU5F1 GUCA1A CACNG7 CYP2A13 DNMT3B VASH2 USP44 SOX2 DPPA5 FGFBP3 JPH4 CA11 TCF7L1 C20orf96 UCMA PDZD4
NANOGP8 OPTC HNRNPA1 GET1P1 AASS SALL2 RP5-1155K23.4 RND2 PRRT2 PABPN1 RIT2 C13orf42 IGSF1 CFAP95 RP11-277E18.2 C19orf84 MAGED4B PCYT1B CCDC63 HCN4 PMEL GPC2 OTX2 COL26A1 GABRA5
PTPRZ1 FAM131B AGER CENPVL1 RP11-141O19.1 NR6A1 LRRK1 LHFPL1 POLR3G GYG2 SEPHS1 TMEM151B TGIF2 MEX3A GABRB3 GARIN1B RP11-486M3.3 CTPS2 APELA B4GALNT4 GPR139 ANOS1 RTF1 FEZF1 RP11-359E7.3
PRKCG NLN ZNF738 HLA-DPA3 TUNAR CPNE9 CUZD1 PRDM14 GRID2 HSP90AB1 FBN3 NAP1L3 DAZL IGDCC3 VANGL2 KRTAP13-4 SYNDIG1L CRYGEP CALN1 CCNB1IP1 USP42 GRPR TMEM132B PLA2G3 NPIPA5
EGFL8 RP11-547M24.1 PDYN LAG3 SYT6 RPS27P25 PAK1 YPEL1 PNPLA5 FOXH1 TMEM132D UNC5D OR52A1 LARP7 TDRP HOXC8 HHLA1 CHD7 ETV4 TMSB15A PROKR1 RP11-320A16.1 SLC2A3 UPF3A UBE2I
ELOBP4 GPC4 CRYBA4 RP11-532L16.1 CECR2 ZSCAN1 DLG4 CNIH2 AP1S2 GPR176 KHDC3L SYNGAP1 VN1R46P ADD2 UGP2 MSANTD3-TMEFF1 ECEL1P2 ZC4H2 HTR1A CTD-2561J22.3 PRSS50 RBM25 PABPC1L2B BRSK1 GPR173
CHRNA9 CATSPER4 PLEKHG4B ARHGAP33 TEAD2 H2BW2 CNTNAP2 MRPS21P7 FAM133B ZIC3 GH2 LUC7L3 PLA2G4B GPM6B MYL7 CHGA RP11-350D17.3 SEPTIN3 NOVA1 RP11-631M6.2 DMPK RPS26P11 CTD-2537I9.19 THOC6 ADGRL1
CCDC172 ECEL1P1 OLFM2 NLGN2 COL9A1 NPIPP1 ZNF663P CACNA2D2 PLEKHG2 PTPN5 CCDC136 C5orf47 PIANP RP11-478C6.5 AKAP8L HOXC9 FXYD7 TESMIN REC8 SPACA6 RBPMS2 GNB3 RP11-240B13.2 DPPA3 LPAR2
UBALD1 MEGF10 TRIM45 ATP1A2 SCGB3A2 RP11-129O7.2 MDK FZD7 IGF2BP2 GNG8 PKIB RP5-867C24.1 SCX SSBP3 IQCN ATAT1 CAMKV TAFA4 EIF4E1B PTMS TEKT3 PHF21B RP11-213G2.5 BGLAP UPF3B
M1AP ABHD12B UPF3AP3 RP11-114H24.2 DTX3 KLF15 PDCD7 SMARCD1 IGLON5 PI4KAP2 MEF2B TTF1 ARID3B CD200 KNOP1 SPATA31A6 DISP3 DGKK NODAL CCKBR OR6V1 KLHL7 PLEKHA4 PLPPR3 CTD-3236F5.1
WASH3P IDO1 KDM2B PTOV1 SLC25A3P1 HOXD9 SNTG2 RSPO4 E2F5 AL513523.1 AL513523.2 WIPF3 HOXC6 RP11-261B23.2 DYNC2I1 ADM5 CA14 PLAAT5 ACIN1 VAT1L IGF2BP3 ACTN3 EVL FGF17 SCG5
